Disease: brain infarction
Species: Homo sapiens
Database: Rat Genome Database disease ontology annotations
Description: A cerebrovascular disease that is characterized by tissue necrosis located in the brain, resulting from inadequate blood flow through the brain.
Identifier: DOID:3454
Synonyms: anterior cerebral circulation infarction; Anterior Circulation Brain Infarction; brain infarctions; Brain Venous Infarction; brain venous infarctions; posterior circulation brain infarction
Parent terms: is a stroke; is a brain ischemia; is a cerebrovascular disease
Child terms with annotated genes: brain stem infarction (1); cerebral infarction (284)
Evidence codes: EXP inferred from experiment; IAGP association of genotype and phenotype; IDA direct assay; IEP expression pattern; ISO sequence orthology

Genes annotated directly (58):
- NES (nestin): ISO PMID:16321245
- MMP14 (matrix metallopeptidase 14): ISO PMID:23251410
- IL2 (interleukin 2): ISO PMID:19895873
- DCX (doublecortin): ISO PMID:12161747
- PPP1R1B (protein phosphatase 1 regulatory inhibitor subunit 1B): ISO PMID:12161747
- AIF1 (allograft inflammatory factor 1): IEP PMID:10683518; ISO PMID:19053043
- IL15 (interleukin 15): IEP PMID:16109314
- CTSB (cathepsin B): ISO PMID:19941836
- RBFOX3 (RNA binding fox-1 homolog 3): ISO PMID:12161747
- ALDH2 (aldehyde dehydrogenase 2 family member): susceptibility, IAGP PMID:17388993
- PBX1 (PBX homeobox 1): ISO PMID:12161747
- PARG (poly(ADP-ribose) glycohydrolase): ISO PMID:12834903
- VIM (vimentin): ISO PMID:18687349
- ICAM1 (intercellular adhesion molecule 1): IEP PMID:18692933
- CFH (complement factor H): treatment, IDA PMID:21695352
- TBXAS1 (thromboxane A synthase 1): ISO PMID:14650360
- HMGB1 (high mobility group box 1): ISO PMID:19944723
- ADK (adenosine kinase): ISO PMID:16685255; ISO PMID:9731623
- KCNK6 (potassium two pore domain channel subfamily K member 6): ISO PMID:23251410
- ADM (adrenomedullin): treatment, IDA PMID:21695352
- TNF (tumor necrosis factor): ISO PMID:19895873
- MDK (midkine): ISO PMID:15450683
- HIF1A (hypoxia inducible factor 1 subunit alpha): exacerbates, ISO PMID:30052311
- ECE1 (endothelin converting enzyme 1): ISO PMID:15485550
- ADNP (activity dependent neuroprotector homeobox): ISO PMID:11935065
- GPNMB (glycoprotein nmb): ISO PMID:23251410
- CORT (cortistatin): ISO PMID:23251410
- CYBB (cytochrome b-245 beta chain): EXP from CTD PMID:19417757
- MMP9 (matrix metallopeptidase 9): IEP PMID:16599837
- MMP8 (matrix metallopeptidase 8): ISO PMID:23251410
- CXCL10 (C-X-C motif chemokine ligand 10): ISO PMID:19895873
- SCN7A (sodium voltage-gated channel alpha subunit 7): ISO PMID:23251410
- MGP (matrix Gla protein): ISO PMID:23251410
- ARRB2 (arrestin beta 2): ISO PMID:29636059
- PRCP (prolylcarboxypeptidase): ISO PMID:23251410
- SIRT1 (sirtuin 1): EXP from CTD PMID:22878646
- MIR223 (microRNA 223): ISO PMID:31342956
- PLAT (plasminogen activator, tissue type): EXP from CTD PMID:16190367
- MEIS2 (Meis homeobox 2): ISO PMID:12161747
- HGF (hepatocyte growth factor): treatment, ISO PMID:16421510
- ALOX5AP (arachidonate 5-lipoxygenase activating protein): IAGP PMID:18506375
- GPR17 (G protein-coupled receptor 17): EXP from CTD PMID:18974869
- HNMT (histamine N-methyltransferase): severity, ISO PMID:16330002; ISO PMID:21131122
- MSI1 (musashi RNA binding protein 1): ISO PMID:15250238
- GZMB (granzyme B): ISO PMID:19895873
- HTR2B (5-hydroxytryptamine receptor 2B): ISO PMID:23251410
- CACNA2D1 (calcium voltage-gated channel auxiliary subunit alpha2delta 1): ISO PMID:23251410
- ADIPOQ (adiponectin, C1Q and collagen domain containing): ISO PMID:19362080
- IGF2 (insulin like growth factor 2): ISO PMID:7770004
- BECN1 (beclin 1): ISO PMID:22227058
- CD8A (CD8 subunit alpha): ISO PMID:23251410
- TPCN2 (two pore segment channel 2): ISO PMID:23251410
- IL1B (interleukin 1 beta): ISO PMID:17678971
- FGF2 (fibroblast growth factor 2): EXP from CTD PMID:17524524
- HLA-DQA1 (major histocompatibility complex, class II, DQ alpha 1): IAGP PMID:11798899
- ATP2B2 (ATPase plasma membrane Ca2+ transporting 2): ISO PMID:23251410
- CYP2R1 (cytochrome P450 family 2 subfamily R member 1): IAGP PMID:36762557
- CALCRL (calcitonin receptor like receptor): ISO PMID:23251410

Further genes annotated to more specific terms (268):
A2M, ABCC8, ACE, ACE2, ACVR1, ACVR2B, ADH1B, ADORA1, AGER, AGT, AGXT2, AHSP, AIFM1, AK1, ALB, ALOX5, AMH, ANG, ANXA1, AP2B1, APAF1, APOA5, APOB, APOE, APP,
AQP4, AR, ARC, ATF3, BAD, BAX, BCAN, BCL2, BDNF, BHMT, BNIP3, BNIP3L, BRINP3, C1QTNF6, C3, CALCA, CAMK2A, CARTPT, CASP3, CASP6, CASP9, CBS, CCL2, CCL3, CCL7,
CCR5, CD36, CD86, CDK5, CLDN5, CREB1, CRH, CRP, CRTC1, CSF3, CXCL2, CXCR2, CXCR3, CYP2E1, DICER1, DNMT1, DNMT3A, DYNLL1, EDN1, EGR1, EGR2, EGR4, EIF2S1, ELANE, ENG,
EPCAM, EPHB2, EPHX2, EPN1, EPO, ERCC6, F11, F12, F2, F5, F7, FADD, FBN1, FGF21, FOLH1, FOS, FSHB, G6PD, GABRA6, GAP43, GAPDH, GCH1, GDNF, GHRL, GHSR,
GLUL, GP6, GPX3, GRIN1, GRIN2A, GRIN2B, GRIN3A, GRIN3B, GRN, GRPEL1, GSK3B, GSN, H19, HAMP, HAS2, HBA1, HDAC2, HDAC4, HDAC5, HDAC9, HLA-A, HLA-B, HLA-DRB1, HMOX1, HNF1A,
HP, HSPA4, HSPD1, HTRA1, HTRA2, HVCN1, IFNB1, IGF1, IKBKB, IL10, IL11, IL13, IL18, IL1RN, IL22, IL4, IL5, IL6, IL6R, IL6ST, INA, INHBA, IREB2, IRF4, IRF8,
ITGA9, ITGAM, JUNB, KALRN, KCNN4, LIG3, LINC02875, LIPG, LPA, LTA, LTC4S, MAG, MAP2, MAP3K5, MAPK1, MAPK3, MAPT, MIR107, MIR132, MIR140, MIR145, MIR19A, MIR21, MIR210, MIR29B1,
MIR30A, MIR383, MIR494, MMP2, MT3, MTHFR, MTOR, MTR, MYRF, NAE1, NAMPT, NCAM1, NDUFA13, NEFH, NEFL, NEFM, NFE2L2, NFKBIA, NGF, NGFR, NOD2, NOS2, NOTCH3, NOX1, NPY,
NQO1, NR1H3, NRG1, NTRK2, OGG1, PARK7, PARP1, PAWR, PDGFRA, PDGFRB, PDX1, PHACTR1, PLA2G7, PLAU, PLAUR, PLD1, POLB, PON1, PON2, PRDM6, PRKCG, PROC, PROS1, PTGIS, PTPRZ1,
RBP4, RELN, RGMA, RPL28, RUNX1, S100A5, S100B, SERPINE1, SERPINF1, SERPING1, SERPINH1, SH2D1A, SHH, SLC12A2, SLC1A2, SLC2A1, SLC6A1, SLC9A1, SLPI, SMO, SMOX, SNAP91, SOD1, SOD2, SOS1,
SPHK2, STAT3, TBX2, TGFB1, TH, THBD, TLR2, TLR4, TNFAIP6, TNFRSF11B, TNFRSF1A, TOMM40, TREM1, TYMS, UPP1, VEGFA, XDH, XRCC1
